Organism: Homo sapiens
Source: ChEA3 tissue library, endocrine glands
Content: genes co-expressed with the factor in samples of this tissue

Co-expressed genes (300):
CTC1, SCAND3, TMC5, UBAP2, SNHG32, RABGGTB, ZNF75A, FSD2, DKC1, GNL3, SIAE, TAF1D, CCAR1, FCGR2A, NPM1P14, SETP5, BLTP3A, CDC5L, C19orf48P, RPL21, EIF4A2, CSKMT, SCUBE2, TRO, UST,
RANBP1, COX7C, NOP58, RPL3, HINT3, TMEM107, NDUFS7, FASTKD4, ADCY3, DDX39B, RBMX, RP11-701H24.9, HOXB4, UBAP2L, ADCY9, NOP56, DPP9, GDF7, GNPTAB, CCNL1, ZNF638, JAM3, TMEM45B, RP11-196G11.1, RPL17,
RP11-20I23.1, RP11-345J4.3, CH17-385C13.2, ADORA3, ARL2-SNX15, RACK1, SMURF2, PCDHGC4, SPPL2B, CRPPA, CTD-2554C21.1, SNHG33, RPL13A, PPP1R26P1, MAGED4, AC069368.3, RSL1D1, C10orf62, MS4A4A, RP11-536C10.12, CHST8, NEK8, CTD-3105H18.16, SP5, TEX22,
SYNE3, HCRTR1, WBP1, RP11-51L5.7, NOP53, H4C16, ZNF133, C12orf57, C19orf44, RPL21P12, MRPS12, AC007229.3, CTD-2207O23.12, C2orf42, PML, U91328.2, ATP5MK, RPL32, RP11-1217F2.9, ZMYM2, H2BC21, TMEM170B, MS4A14, NAP1L1P2, RP11-514O12.4,
RTL1, EEF1A1P5, RTP4, RPS8, CH507-42P11.1, RP1-317E23.6, FZD4, WAS, RP11-286H14.4, PHB2, SYS1-DBNDD2, RP1-179P9.3, EEF1B2, KLF15, PLA2G12AP1, ABC13-47656900H15.1, CROCCP4, RP11-277E18.2, AC092066.6, KB-67B5.12, RP11-98H4.1, PPP1R1AP1, RHOQP3, CRB2, FAR1P1,
RP11-74M13.5, HERC2P10, AC010646.3, TRIM60P17, RP11-441M10.1, XRCC6P3, HMGB3P24, AC005154.8, SKA2P1, CTD-2535L24.2, RAB1C, AQP9, EEF1DP2, RPL4, RP1-136J15.5, DIXDC1, EIF4A1, METTL15P1, ZGPAT, ABCD2, AC021106.1, XXBAC-B562F10.12, PLET1, ABCF3, GTF2IP9,
ARMC12, AC019097.7, RP11-420K14.1, SLC9C2, JAK3, RP11-301M17.1, FAM187B2P, FTH1P10, AC009065.1, SLC22A23, PIK3R5, RPL14P1, EN2, NKD1, RP11-565P22.6, TEX101, RNF126P1, H3-7, RNF39, ANKRD34A, VSIG8, H2AC21, ADRB2, RP11-136C24.3, RARB,
ADGRF3, DNAJB12, HTATSF1P2, ATP5MC3, RP11-618P17.4, RP1-152L7.8, RP5-877J2.1, TAGLN2P1, HEATR5A, CASP12, DUSP15, TIMP4, FANCD2OS, CIMIP6, H4C5, H2BC7, RP11-872D17.8, POM121L14P, EGFLAM, RP13-39P12.2, RP13-582O9.6, PPP1R16B, CDS2, MRC1, RFESD,
RPL18A, PCDHB14, KB-1183D5.16, RP11-1021N1.1, PROK1, AC007559.1, CTD-2319I12.10, FTH1P11, SEMA4D, PCDHB10, RP11-112J1.3, MSNP1, H2BC6, C14orf132, AC097533.1, PAICSP4, RSL24D1P1, RP11-206F17.2, PPP1R14BP2, RP4-559A3.7, PBX2P1, ABHD17AP4, RPL13, ARGFX, FTOP1,
RP11-347C12.3, TBC1D16, KCNJ1, CSNK2A3, GAL3ST2, SLED1, ACOX1, CABLES1, SETD9, C3AR1, CEP83, FAM177B, RP5-837I24.1, CH17-125A10.1, ACVR1C, AC037459.4, SMIM3, MC5R, EED, H3C11, RPS13, H2AC12, TRAV26-2, ARHGEF40, LPAR1,
RP11-174O3.3, AC025750.7, PDE2A, ALOX12P1, MERTK, YIPF6, TRAV4, SLC25A20, AAK1, ACSBG2, PDGFRL, FBXL14, H2BC8, MTND5P2, PHKA1P1, TFAP2B, RPL23A, AC003002.6, SLC38A6, RP11-540D14.8, YIPF4, MSX1, CTD-2349B8.1, DCHS1, CAMKK2,
MBTPS2, RP4-665N4.4, IRAK3, MN1, ADAMTS2, KCNE4, H3C6, UBE4B, PLD4, MAP3K8, F8A2, RNF43, LCNL1, RPSAP6, SHC3, KLC1, AL022578.1, ABCB5, PXT1, RBFOX1, TNMD, RPL5, FHL5, KLHL2P1, RBAK-RBAKDN

Transcription factor: HES7 (hes family bHLH transcription factor 7)
